microRNA set: GGUUGGG
Species: Gallus gallus
Database: miEAA, miRBase Seed family mature

microRNAs (1):
- gga-miR-92-5p
